Charcot-Marie-Tooth disease type 2J
Homo sapiens, Rat Genome Database disease ontology annotations

A Charcot-Marie-Tooth disease type 2 characterized by hearing loss and pupillary abnormalities and has material basis in heterozygous mutation in the myelin protein-zero gene (MPZ) on chromosome 1q23.

Identifier: DOID:0110157
Synonyms: axonal Charcot-Marie-Tooth disease type 2J; Charcot-Marie-Tooth disease type 2 with hearing loss and pupillary abnormalities; Charcot-Marie-Tooth neuropathy type 2J; CMT 2J; CMT2J
Parent terms: is a Charcot-Marie-Tooth disease type 2; is a autosomal dominant disease; is a sensorineural hearing loss
Evidence codes: EXP inferred from experiment; IAGP association of genotype and phenotype

Genes annotated directly (1):
- MPZ (myelin protein zero): EXP from CTD; IAGP from ClinVar; IAGP from OMIM; 9 more
